LUNG FUNCTION IN NEVER SMOKERS (HIGH FEV1 VS AVERAGE FEV1)
Homo sapiens, Enrichr library GWAS Catalog 2025

Set type: genes mapped to variants associated with a trait
Resource: https://www.ebi.ac.uk/gwas

Genes (9):
- ERC2 (ELKS/RAB6-interacting/CAST family member 2)
- IFI44L (interferon induced protein 44 like)
- EYS (EGF-like photoreceptor maintenance factor)
- PRELID2 (PRELI domain containing 2)
- TUT7 (terminal uridylyl transferase 7)
- KCTD16 (potassium channel tetramerization domain containing 16)
- PTGFR (prostaglandin F receptor)
- GAS1 (growth arrest specific 1)
- TSEN54 (tRNA splicing endonuclease subunit 54)
